Organism: Homo sapiens
Source: Harmonizome
Statements describing functions of genes distilled from biomedical publications

xxy: AMH, SRY
tnks: FGFR2, FNBP1, TNKS, TNKS2
  tankyrase, TRF1-interacting ankyrin-related ADP-ribose polymerase.  (NCBI Entrez Gene Database, 8658)
ctb9klhdc5deficient: CUL3, KATNB1, KLHL42
cyp1a: CYP1A1, CYP1A2, CYP3A4
wdr62: MAP2K7, MAPK8, MAPK9, WDR62
  WD repeat domain 62. This gene is proposed to play a role in cerebral cortical development. Mutations in this gene have been associated with microencephaly, cortical malformations, and mental retardation. Alternative splicing results in multiple transcript variants. [provided by RefSeq, Jan 2011] (NCBI Entrez Gene Database, 284403)
ak7: AK7, AK8
  adenylate kinase 7.  (NCBI Entrez Gene Database, 122481)
tfrlytic: TFR2, TFRC
ubd: LGALS3, TNIP1, UBD, UBTD2
  ubiquitin D.  (NCBI Entrez Gene Database, 10537)
hoxa9pbx1meis1: HOXA9, PBX1
slc37a2: SLC37A1, SLC37A2
myo1c1433beta: SLC2A4, YWHAB
mib2: BCL10, MAVS, MIB2, TBK1
  mindbomb E3 ubiquitin protein ligase 2.  (NCBI Entrez Gene Database, 142678)
xg1: CD40, CD40LG, IL6
serpina12: FTO, ITGAL, PON1, SERPINA12
  serpin peptidase inhibitor, clade A (alpha-1 antiproteinase, antitrypsin), member 12.  (NCBI Entrez Gene Database, 145264)
neca: ADORA2A, IL6
ifna8: IFNA2, IFNA8
  interferon, alpha 8.  (NCBI Entrez Gene Database, 3445)
gas7: GAS7, TMCO1
  growth arrest-specific 7. Growth arrest-specific 7 is expressed primarily in terminally differentiated brain cells and predominantly in mature cerebellar Purkinje neurons. GAS7 plays a putative role in neuronal development. Several transcript variants encoding proteins which vary in the N-terminus have been described. [provided by RefSeq, Jul 2008] (NCBI Entrez Gene Database, 8522)
pterin: PAH, TPP1
lrp10: APP, CTNNB1, LRP10, LRP4
  low density lipoprotein receptor-related protein 10.  (NCBI Entrez Gene Database, 26020)
alx3: ALX3, USF1
carf: CDKN1A, CDKN2A, CDKN2AIP, MDM2, TP53
  calcium responsive transcription factor.  (NCBI Entrez Gene Database, 79800)
nid1: LAMC1, NID1, NID2
  nidogen 1. This gene encodes a member of the nidogen family of basement membrane glycoproteins. The protein interacts with several other components of basement membranes, and may play a role in cell interactions with the extracellular matrix. [provided by RefSeq, Jul 2008] (NCBI Entrez Gene Database, 4811)
inhibinb: INHBA, INHBB, INSL3, LEP
znf131: ESR1, ZBTB35
  zinc finger protein 131.  (NCBI Entrez Gene Database, 7690)
xfg: LOXL1, TLR4
d1a: CCND1, ESR1
sprr1b: MAPK7, RASSF4, SPRR1B
  small proline-rich protein 1B.  (NCBI Entrez Gene Database, 6699)
p104l: CAV3, HCN4
u2af1l4: PSENEN, U2AF1L4
  U2 small nuclear RNA auxiliary factor 1-like 4.  (NCBI Entrez Gene Database, 199746)
timfamily: HAVCR1, HAVCR2, TIMD4

Collection: GeneRIF Biological Term Annotations
